Organism: Homo sapiens
Source: Alliance of Genome Resources disease annotations
Evidence codes: IAGP association of genotype and phenotype

Associated genes (1):
- POF1B (POF1B actin binding protein): implicated, IAGP

Disease: primary ovarian insufficiency 2B
A primary ovarian insufficiency that has material basis in mutation in the POF1B gene.
Identifier: DOID:0080859
Synonyms: POF1B-related condition; POF2B; premature ovarian failure 2B
Parent terms: is a X-linked recessive disease; is a primary ovarian insufficiency
